Organism: Rattus norvegicus
Source: Gene Ontology annotations
Aspect: biological process
Evidence codes: IBA biological aspect of ancestor; IEA electronic annotation; ISO sequence orthology; ISS sequence or structural similarity

Genes annotated directly (9):
- Scara5 (scavenger receptor class A, member 5): involved in, IEA; ISO
- Abcb7 (ATP binding cassette subfamily B member 7): involved in, ISS; ISO
- Slc11a2 (solute carrier family 11 member 2): involved in, IBA; ISO
- Slc40a1 (solute carrier family 40 member 1): acts upstream of or within, ISO | involved in, IEA; IBA; ISO
- Mcoln1 (mucolipin TRP cation channel 1): involved in, ISO
- Slc11a1 (solute carrier family 11 member 1): involved in, IBA
- Slc39a14 (solute carrier family 39 member 14): involved in, IEA; ISO
- Mmgt1 (membrane magnesium transporter 1): involved in, IEA
- Mcoln2 (mucolipin TRP cation channel 2): involved in, IEA

Further genes annotated to more specific terms (11):
- Abcb6 (ATP binding cassette subfamily B member 6)
- Abcc5 (ATP binding cassette subfamily C member 5)
- Fxn (frataxin)
- Hif1a (hypoxia inducible factor 1 subunit alpha)
- Slc25a28 (solute carrier family 25 member 28)
- Slc25a37 (solute carrier family 25 member 37)
- Slc39a8 (solute carrier family 39 member 8)
- Slc48a1 (solute carrier family 48 member 1)
- Steap2 (STEAP2 metalloreductase)
- Steap3 (STEAP3 metalloreductase)
- Steap4 (STEAP4 metalloreductase)

GO term: iron ion transmembrane transport
A process in which an iron ion is transported from one side of a membrane to the other by means of some agent such as a transporter or pore.
Identifier: GO:0034755
Synonyms: iron ion membrane transport; transmembrane iron transport
Parent terms: is a iron ion transport; is a monoatomic cation transmembrane transport
Child terms with annotated genes: heme transmembrane transport (3); iron import into the mitochondrion (4); iron ion import across plasma membrane (4); iron-sulfur cluster transmembrane transport (1); iron ion export across plasma membrane (1)
